Transcription factor: HOXA9 (homeobox A9)
Species: Homo sapiens
Database: ChEA3 tissue library, fibroblast
Content: genes co-expressed with the factor in samples of this tissue

Co-expressed genes (300):
HOXA10, SNAP25, PCSK1N, MYT1L, GPRIN3, KIF5C, KIDINS220, BCL2L1, DUSP26, TTBK1, PPP1R3F, GRM5, IGF1, SNAP91, CYFIP2, PLCXD2, DLX2, RARB, DCLK2, DUSP8, RRAGD, CRY2, MAP3K10, SBF2, CSRNP3,
PIK3R1, HLF, CEP85L, KBTBD11, HERC1, NCAM2, SCRT1, NBEA, DCLK1, GRIA2, BRD2, DDX24, TMOD2, DLX1, TRIM9, KRTAP5-2, APBB1, FOXK1, DTX3, DNAJC6, CNTN1, NRSN1, HS6ST3, CAMK4, RUFY3,
CLASP2, UBC, ABCD2, PITPNM1, R3HDM2P1, APC, FBXL21P, ADGRB3, MTCL3, NCOA1, EFNA3, ATP6V0E2, SLC4A10, RIMBP2, GTPBP1, FAT3, BRINP2, NBL1, PODXL2, NCAM1, XPR1, STMN4, ADGRB2, SLC23A2, MATR3,
AVL9, LIN7A, SMARCC2, NSG2, CDKN1B, SCAMP5, AEN, THRA, DOCK3, SUSD4, ASH1L, SBF1, IRF2BP1, SYP, COL25A1, BRINP1, PEG10, CALM3, REV3L, ATF4, ZC3H6, SYNE1, SYT1, BRSK1, CLCN4,
PLEKHH3, LRP1B, HAND2, THSD7A, TMEM45A, PPM1L, GDF11, FBXW7, KPNA5, INSYN1, AC125634.1, ATP6V0A1, OLFM3, MYCBP2, CPNE4, AC012078.2, ATRNL1, TBC1D8B, MYO5A, KIAA0513, MORC4, LMTK3, FTO, PRSS12, ZBTB4,
KIF1B, KRTAP5-1, PPARGC1A, BLOC1S6, FAM171A2, ZDHHC11B, BIRC6, LRP3, BBC3, PPFIA2, FAM13C, SRGAP3, RPP25, MIPOL1, NRXN2, PSD, LMTK2, JMJD6, MED13L, ASTN1, RAPGEF4, HIVEP2, KIF1A, TRIL, FKBP8,
YOD1, SECISBP2L, RABEP1, WRNIP1, BRINP3, CDK5R2, SPTBN1, RP11-597K23.1, ASCL5, KCNJ4, DNM3, WDFY3, POU2AF3, SFPQ, AKAP9, MYH15, SLAIN1, LNX1, TMEM100, HOXA11, HSPA4L, PPP1R37, TBX3, FOXO6, EGF,
NEDD4, ZNF609, CPLX1, TET2, TSPYL4, SLC8A1, RNF40, GIGYF2, SLC8A3, NAP1L2, PDE4DIP, TXLNB, KDM5C, DHX30, SERBP1P5, GPC5, ENHO, ITM2A, BLTP1, APLP1, HOXA13, DLG2, SSTR1, FABP5P2, DST,
UBR5, RELL2, ROBO1, SPAG6, CPE, SPG11, MECP2, SLC22A17, GOLGA2P7, PCLO, ZNF776, RGPD5, TWIST1, LNPEP, NR1D1, SUGP2, ZNF274, EXOC4, KIFC2, SCD5, ASPNAT, VPS13D, YTHDC1, FAM241A, ATP6V1G2,
AMBN, TTC13, AKAP8L, CASTOR3P, RRM2B, CHST11, KIAA1328, RAD51L3-RFFL, DICER1, CA11, RORA, ZFR, ZNF385D, RAB3A, OXCT1, PPP2R1A, RSRC2, HR, CDS2, CNTN5, CLTC, BBS5, MARCHF3, AC009336.19, BMF,
KMT2C, FBXO21, AKAP11, RCAN2, ZNF91, TSHZ2, ADD1, MIA3, ENPP5, HLA-B, MAB21L1, UTRN, FRK, RLIM, ZBTB37, SEPTIN3, FAT4, RNF187, ANK2, SLC35G2, DYRK2, PCDHAC1, SYT11, BRSK2, HECTD4,
KCNJ9, DDX6, KIFAP3, MAP2, CCNL2P1, DHRS3, RBAK, PNOC, DYNC1I1, PKIA, EVI5L, RALGAPA1, SPTAN1, NOPCHAP1, ZFAT, EPB41L3, SF3B1, NAV3, TFAP2A, EEF1A2, CPEB3, RC3H2, PKN1, SIAH3, MGAT4C
